Breast_Tan07_5genes
Homo sapiens, GeneSigDB

Table 1. Information on the 5 selected genes; all 5 genes overlap with the 32-gene signature identified by PAM (Thomassen et al. 2006a) and 2 of the 5 genes overlap with the 70-gene signature from van?t Veer et al. (2002) in their studies on breast cancer metastases

Tissue: Breast
Study organism: Human
Platform: Custom Oligo Array
Source paper: PMID 19455244, Table11

Genes (5):
- ZNF385B (zinc finger protein 385B)
- DEPDC1 (DEP domain containing 1)
- DTL (denticleless E3 ubiquitin protein ligase adapter)
- FAM111B (FAM111 trypsin like peptidase B)
- UBE2R2 (ubiquitin conjugating enzyme E2 R2)
